XXbac-BPG181M17.6
Homo sapiens, miEAA, NPInter precursor

microRNAs (4):
- hsa-mir-6807
- hsa-mir-216b
- hsa-mir-421
- hsa-mir-122
